Set: Supraspliceosomal complex
Species: Homo sapiens
Database: Enrichr library Jensen COMPARTMENTS
Set type: proteins located in a subcellular compartment
Resource: http://compartments.jensenlab.org/

Genes (27):
- SMARCC2 (SWI/SNF related BAF chromatin remodeling complex subunit C2)
- DGCR8 (DGCR8 microprocessor complex subunit)
- OR4C6 (olfactory receptor family 4 subfamily C member 6)
- DNAI4 (dynein axonemal intermediate chain 4)
- TASOR2 (transcription activation suppressor family member 2)
- ADA (adenosine deaminase)
- RBM4 (RNA binding motif protein 4)
- ACAP1 (ArfGAP with coiled-coil, ankyrin repeat and PH domains 1)
- SRPX2 (sushi repeat containing protein X-linked 2)
- NCBP2 (nuclear cap binding protein subunit 2)
- MCM7 (minichromosome maintenance complex component 7)
- SRSF5 (serine and arginine rich splicing factor 5)
- WT1 (WT1 transcription factor)
- DROSHA (drosha ribonuclease III)
- ADAR (adenosine deaminase RNA specific)
- RBM14-RBM4 (RBM14-RBM4 readthrough)
- ZNF263 (zinc finger protein 263)
- RBMX (RNA binding motif protein X-linked)
- RBMY1A1 (RNA binding motif protein Y-linked family 1 member A1)
- NCBP1 (nuclear cap binding protein subunit 1)
- CAPN10 (calpain 10)
- ZP2 (zona pellucida glycoprotein 2)
- GRIA2 (glutamate ionotropic receptor AMPA type subunit 2)
- ZRANB2 (zinc finger RANBP2-type containing 2)
- SALL1 (spalt like transcription factor 1)
- PPEF1 (protein phosphatase with EF-hand domain 1)
- CABP4 (calcium binding protein 4)
